GO term: positive regulation of vesicle fusion
Species: Bos taurus
Database: Gene Ontology annotations
Description: Any process that activates or increases the frequency, rate or extent of vesicle fusion.
Identifier: GO:0031340
Synonyms: up regulation of vesicle fusion; up-regulation of vesicle fusion; upregulation of vesicle fusion
Parent terms: is a positive regulation of organelle organization; is a regulation of vesicle fusion; is a positive regulation of transport
Regulates: positively regulates vesicle fusion
Child terms with annotated genes: positive regulation of synaptic vesicle fusion to presynaptic active zone membrane (4); positive regulation of SNARE complex assembly (1); positive regulation of autophagosome-lysosome fusion (1)
Aspect: biological process
Evidence codes: IBA biological aspect of ancestor; IEA electronic annotation

Genes annotated directly (3):
- ANXA1 (annexin A1): involved in, IEA
- C2CD5 (C2 calcium dependent domain containing 5): involved in, IEA
- SYT3 (synaptotagmin 3): involved in, IBA

Further genes annotated to more specific terms (6):
RPH3A, RPH3AL, SNCA, SYT1, SYT8, ZNRF1
